# NONMMUG039258

Organism: Mus musculus
Source: miEAA, NPInter mature

microRNAs (9):
- mmu-miR-192-5p
- mmu-miR-215-5p
- mmu-miR-32-5p
- mmu-miR-351-5p
- mmu-miR-6367
- mmu-miR-6394
- mmu-miR-670-3p
- mmu-miR-6901-5p
- mmu-miR-874-3p
